Organism: Mus musculus
Source: miEAA, GO Annotations indirect mature

microRNAs (12):
mmu-miR-452-5p mmu-miR-466k mmu-miR-96-5p mmu-miR-129-5p mmu-miR-466f-5p mmu-miR-301b-3p mmu-miR-19b-3p mmu-miR-466l-5p mmu-miR-182-5p mmu-miR-466i-5p mmu-miR-741-3p mmu-miR-466d-5p

microRNA set: N-acetylglucosamine 6-O-sulfotransferase activity (GO:0001517)
